Organism: Homo sapiens
Source: Enrichr library Rare Diseases GeneRIF Gene Lists
Set type: genes associated with a disease
Resource: https://www.ncbi.nlm.nih.gov/gene/about-generif

Genes (182):
ABCG2, ADAM10, ADAMTS7, AHR, AIRE, AKT1, ALDH1A1, ATM, ATP1B1, AXIN2, BAG1, BCL11A, BIRC5, BMI1, BSG, CASP14, CASP3, CASP8, CCL2, CCL3, CCND1, CD274, CD44, CD63, CD82,
CDC6, CDH1, CDIPT, CDK1, CDK2AP1, CDK4, CDK6, CDKN1A, CDKN1B, CDKN2A, CDKN2B, CKS1B, COL4A2, CPEB3, CTTN, CX3CL1, CXCL11, CXCL12, CXCR4, CYP1A1, CYP1B1, CYP2E1, DCN, DEFA4, DEFB1,
DEFB103B, DEFB4A, DKC1, DKK3, DLEC1, DNMT1, DNMT3A, DSG3, ECM1, EGF, EGFR, ERBB2, ERCC2, EZH2, FADD, FAS, FASLG, FASN, FGF2, FGFR2, FGFR3, FLG, FLG2, FOXM1, GSTM1,
GSTM3, GSTP1, GSTT1, HIF1A, HMGA1, HMGA2, HMOX1, HNRNPK, HSP90AA1, IFNG, IL10, IL17F, IL37, IL6, ITGB1, KCNC4, KDR, KLF4, KRAS, KRT10, KRT17, KRT18, KRT6A, KRT8, LAMC2,
LCN2, LGALS1, LGALS9, LTO1, MAP2, MCM2, MCM7, MDM2, MGMT, MIR1269B, MIR146A, MIR181A2, MIR26A1, MIR29A, MIR31, MIR34B, MIR423, MIR499A, MIR9-1, MIR9-2, MIR9-3, MKI67, MLH1, MMP2, MMP9,
MSH2, MT-TL2, MTUS1, NAT1, NAT2, NDRG2, NFKB1, NGFR, NOS2, NOTCH1, OGG1, PDPN, PIK3C3, PIK3R1, POLG2, POLRMT, PPBP, PPP1R1B, PRDM1, PROM1, PTEN, PTGS2, PTP4A3, RARB, RB1,
RECQL4, RIPK1, RTEL1, S100A7, SIRPA, SIRT3, SKP2, SLPI, SMAD4, SNAI1, SPARC, SPP1, STAT1, TERC, TERT, TGFB1, TGFB3, TGFBR2, TIMP2, TINF2, TLR7, TNC, TNF, TP53, TP53AIP1,
TP63, TP73, TYMP, VEGFA, WWOX, XRCC1, ZFX

Gene list: Leukoplakia
